GO term: embryonic heart tube morphogenesis
Species: Bos taurus
Database: Gene Ontology annotations
Description: The process in which the anatomical structures of the embryonic heart tube are generated and organized. The embryonic heart tube is an epithelial tube that will give rise to the mature heart.
Identifier: GO:0003143
Parent terms: is a embryonic morphogenesis; is a epithelial tube morphogenesis; part of heart morphogenesis; part of embryonic heart tube development; part of embryonic organ morphogenesis
Child terms with annotated genes: heart looping (19)
Aspect: biological process
Evidence codes: IEA electronic annotation

Genes annotated directly: involved in, IEA (6):
- HES1 (hes family bHLH transcription factor 1)
- MEGF8 (multiple EGF like domains 8)
- MESP1 (mesoderm posterior bHLH transcription factor 1)
- RYR2 (ryanodine receptor 2)
- SOX17 (SRY-box transcription factor 17)
- TBX20 (T-box transcription factor 20)

Further genes annotated to more specific terms (17):
- CCDC40 (coiled-coil domain 40 molecular ruler complex subunit)
- DLL1 (delta like canonical Notch ligand 1)
- DNAAF1 (dynein axonemal assembly factor 1)
- DVL1 (dishevelled segment polarity protein 1)
- DVL2 (dishevelled segment polarity protein 2)
- ENG (endoglin)
- FOXH1 (forkhead box H1)
- GATA4 (GATA binding protein 4)
- GJA1 (gap junction protein alpha 1)
- IHH (Indian hedgehog signaling molecule)
- MEF2C (myocyte enhancer factor 2C)
- MICAL2 (microtubule associated monooxygenase, calponin and LIM domain containing 2)
- NOTCH1 (notch receptor 1)
- NOTCH2 (notch receptor 2)
- NPHP3 (nephrocystin 3)
- SMO (smoothened, frizzled class receptor)
- VANGL2 (VANGL planar cell polarity protein 2)
